Organism: Drosophila melanogaster
Source: Gene Ontology annotations
Aspect: biological process
Evidence codes: IBA biological aspect of ancestor

Genes annotated directly (1):
- CG14883 (uncharacterized protein): involved in, IBA

GO term: ethanolamine metabolic process
The chemical reactions and pathways involving ethanolamine (2-aminoethanol), an important water-soluble base of phospholipid (phosphatidylethanolamine).
Identifier: GO:0006580
Synonyms: ethanolamine metabolism
Parent terms: is a amine metabolic process; is a primary alcohol metabolic process
